Neonatal herpes
Homo sapiens, Enrichr library Rare Diseases AutoRIF ARCHS4 Predictions

Set type: genes associated with a disease
Resource: https://amp.pharm.mssm.edu/geneshot/

Genes (200):
PARVG, ISY1-RAB43, STXBP2, PPP6R1, KLF13, CAMTA2, NADK, LSP1, PITPNM1, DGKZ, HCLS1, UNC13D, GRINA, WDTC1, CRTC2, EFHD2, MAPKAPK2, RNF44, FLII, STAT6, TPCN1, HCK, TRAPPC14, RNF166, THEMIS2,
PPP6R2, PARP10, EHBP1L1, PNPLA6, CLASRP, ARHGAP27, PPP1R9B, UBA7, TYK2, RAB5C, UPF1, TPP1, OGFR, SECTM1, ELF4, SF1, CYBA, TYMP, ARAF, TGFB1, SUN2, WAS, RUSF1, ARHGAP30, ZNF710,
UNC93B1, MAN2B1, SIGLEC9, HLA-E, WBP2, PIK3R5, ACIN1, DNM2, GRN, LAPTM5, ENGASE, APOBR, ATP2A3, SEPTIN9, MYO18A, NOP53, BAG6, ZMIZ2, CCDC88B, PTPN6, LRCH4, USP19, CORO1A, SIPA1, APH1A,
STAT5B, CORO7, MLLT6, TMEM127, TCIRG1, ZNF865, RAB35, VSIR, ADAM8, TMC6, ADCY7, SMAP2, ARRB2, DPP7, KCNAB2, MAP3K3, FURIN, OSCAR, SART1, STK40, PLCB2, CAPZB, CIC, ARHGEF18, FBRS,
TNFRSF1B, NDOR1, SNRNP70, GRK2, NBEAL2, MAP3K11, ANAPC2, SIRPA, ANXA11, ABCA7, DCAF15, SBF1, RPS6KA1, CTDSP1, GPSM3, TFEB, SLC38A10, TAOK2, NUCB1, ATXN7L3, DENND4B, ABTB1, PPM1M, ARHGAP45, PPP1R12C,
KLF16, CSK, USF2, HLA-A, CLCN7, OAZ1, MINK1, PTK2B, SRRM2, GNB2, ARHGEF1, ADGRE5, CSNK1G2, GAA, RIN3, ABHD17A, ITGB2, ATXN2L, AP5B1, ARAP1, GAK, EML3, MED25, PRKACA, KHNYN,
TMEM259, RAPGEF1, HDAC10, MOGS, FCGRT, SPI1, FMNL1, FAM53B, TNK2, INPPL1, PACS1, ARHGEF2, ESRRA, TMBIM1, ARHGAP4, VASP, HLA-B, PBX2, PLEKHO2, RHOG, GNAI2, TRABD, LRRC25, CNPY3, SHKBP1,
XAB2, MAN2C1, PLEKHM2, SH3BP1, MGAT1, GRK6, TGOLN2, DENND1C, ZNF316, PACSIN2, MYO9B, RXRA, MYO1F, TOM1, LGALS9, PRKCD, TNFRSF1A, CYTH1, GMIP, LENG8, REXO1, SBNO2, CHMP4B, WDR81, AKT1
